Fcer2a
Mus musculus, miEAA, miRTarBase mature

microRNAs (3):
mmu-miR-3087-3p, mmu-miR-3470a, mmu-miR-3967
